Phenotype: chemical compound accumulation: absent (cardiolipin)
Species: Saccharomyces cerevisiae S288C
Database: Saccharomyces Genome Database phenotype annotations
Parent terms: is a chemical compound accumulation: absent

Genes whose perturbation gives this phenotype (1):
- CLD1 (carboxylic ester hydrolase): null, classical genetics, microaerobic conditions, cardiolipin is not detected in the null mutant cultured under microaerobic conditions PMID:39038656
